# acetyltransferase complex (GO:1902493)

Organism: Mus musculus
Source: miEAA, GO Annotations indirect mature

microRNAs (4):
- mmu-miR-181a-5p
- mmu-miR-9-5p
- mmu-miR-136-5p
- mmu-miR-26a-5p
